Organism: Homo sapiens
Source: Gene Ontology annotations
Aspect: molecular function
Evidence codes: IBA biological aspect of ancestor; IDA direct assay; IEA electronic annotation; IMP mutant phenotype; ISS sequence or structural similarity; TAS traceable author statement

Genes annotated directly (8):
- CLCN2: enables, IEA
- GPHRA (golgi pH regulator A): enables, IDA PMID:18794847; IBA
- GPHRB (golgi pH regulator B): enables, IBA
- SLC17A3 (solute carrier family 17 member 3): enables, IDA PMID:20810651; IBA
- TMEM87A (transmembrane protein 87A): enables, IMP PMID:38992057
- VDAC1: enables, IDA PMID:38065946; TAS; IEA; ISS; 1 more
- VDAC2: enables, IDA PMID:38065946; IEA; IBA
- VDAC3: enables, TAS PMID:9781040; IEA; IBA

Further genes annotated to more specific terms (10):
ANO1 ANO6 CLCN1 CLCN3 CLCN4 CLCN5 CLCN6 CLCNKA CLCNKB TMC4

GO term: voltage-gated monoatomic anion channel activity
Enables the transmembrane transfer of an anion by a voltage-gated channel. An anion is a negatively charged ion. A voltage-gated channel is a channel whose open state is dependent on the voltage across the membrane in which it is embedded.
Identifier: GO:0008308
Parent terms: is a voltage-gated monoatomic ion channel activity; is a monoatomic anion channel activity
Child terms with annotated genes: voltage-gated chloride channel activity (11)
